LHX6 (LIM homeobox 6)
Homo sapiens, ChEA3 tissue library, retina

Content: genes co-expressed with the factor in samples of this tissue

Co-expressed genes (300):
NDUFS5P4, AWAT2, PRAMEF30P, IGHV3-36, RCBTB2P1, AC019206.1, MAGEB16, TBATA, NANOGP6, TOMM22P6, PRB3, RP11-96K14.1, OR14I1, IGHV3-38, MAGEA1, SAXO1, RP11-415D17.1, OR56A7P, C9, PRAMEF25, GRXCR2, CTA-369K23.1, CHIAP1, PRAMEF15, CTD-3020H12.3,
OR7E8P, AC004866.3, RP11-506B6.5, ERICH4, MTCO3P20, OR1S1, USP17L23, PANX3, AK6P2, CYP4F2, CTD-2343P13.1, RP11-397D21.1, RBMY1F, RP11-6B19.3, KRTAP20-3, LINC02914, CDY12P, CDY13P, OR1M1, OR4K12P, MTNR1B, OR4X2, OR7A11P, OR2AP1, KRT75,
BTF3L4P4, AC073465.2, OR5M6P, REG1CP, AC006548.26, WASF5P, SPATA31E3P, KRTAP23-1, OR4A17P, TOMM22P3, RP11-960H2.2, PRAMEF10, KIR2DL2, IGHV3-76, IGHV3-79, AC006335.10, CTD-2060F24.1, RP4-799G3.2, CDY19P, OR4A50P, KRTAP16-1, RP11-564H18.1, OR10C1, COX6B1P7, IGHVII-53-1,
IGHVIII-67-4, PRAMEF29P, RP11-556I14.3, AC005255.6, PRAMEF14, ACE3P, OR2N1P, OR11I1P, MTHFD2P4, ZYXP1, GAPDHP17, HCG19P, PABPC1P9, RP11-419M24.2, DPPA3P2, RP11-593F5.1, MTND5P17, RP11-93B21.1, OR56A4, IL25, LLNLF-191E4.2, RP11-17E15.1, RP11-285M22.2, KRTAP13-2, CTD-2008O4.1,
ABC7-481722F1.1, RP11-529I21.2, IL36RN, TAS2R62P, EEF1DP6, SPATA31F1, RP11-332P22.2, OR11M1P, RP11-719L21.1, RP11-51L5.1, RP11-158D2.1, RP1-269O5.3, MRPS33P3, RP11-740C1.2, OR11H5P, RP11-137P24.5, RP5-1059H15.1, VN2R9P, IGLV3-17, RP11-928F19.3, RP3-357I16.1, ELOCP15, ELOCP35, ELOCP8, RP11-796L2.1,
MTCO2P6, FRG2DP, RP11-646E18.3, PRAMEF8, MUCL1, OR10R2, OR2H1, OR2J2, RP3-468B3.4, OR52K2, SLC25A20P1, SCGB1D4, OR10D5P, CTD-3187F8.15, RPL23P10, SULT6B1, OR5W1P, RP11-173M1.3, DEFB106A, OR2V1, KRT77, OR51L1, FAM166AP7, KRT73, RP11-589F4.2,
OR5AP2, FADS2B, KRT2, OR13K1P, VN1R68P, RP11-428G5.4, CHCHD2P5, OR5M5P, IGLV3-16, RBPJP7, RP11-93H10.1, EDDM3B, CTD-2355J17.2, AC013403.13, OR7A3P, SSR1P1, KCNJ1, FOXI1, OR5AP1P, TRAV12-2, RP11-321E2.5, RP11-587P21.1, DDX53, RPTN, UBE2Q2P8,
TAF9P1, TAF9P2, SLC17A2, ATP5MC1P7, AC008746.9, RP11-12D5.3, CDY17P, IGHV1-17, IGHV3-52, IGHVIII-11-1, IGKV2-36, IGLV3-31, RP11-473E1.1, RP11-493E3.2, RP11-69H14.9, RP5-905H7.6, RP11-294C11.11, AF238380.8, GLYCAM1, ECEL1P2, RP11-638L3.2, RP11-217F16.1, IGKV2-19, OTX2P1, RP11-434D2.8,
YRDCP3, AQP8, PRM1, MRPL57P6, CST11, TRAV8-1, IGKV6-21, OR4K16P, APOC4, OR51A8P, PSMC1P6, IGHV3-29, OR7E97P, TP53TG3, AGGF1P9, OR7A15P, RP11-182E14.1, RBMY1A1, OR5B21, RFPL3, OR2T11, CTD-2267G17.2, RPL29P25, RP11-632K21.3, PRAMEF4,
OR5AK2, REG3A, RP11-492C2.1, RP11-3L10.2, NIPA2P2, PRR13P4, RP11-296L22.7, AC005539.2, CRP, CAPNS1P1, IGHV3OR16-16, RPL29P2, OR4C46, RP11-93O17.1, RETNLB, PRAMEF31P, LACRT, SCGB1D1, UQCRHP1, RP1-127L4.10, FRG2HP, OR2H5P, CDY22P, ELL2P4, RP11-272P10.3,
PHKBP2, OIT3, OR5BD1P, RPP40P2, RP11-536C10.20, OR2U1P, OR5F1, RP11-388G3.1, OR5D15P, CXCR2P1, ELL2P3, MTCYBP15, CYP2A7, KCNA10, SIGLEC31P, RP13-177J6.4, RP11-294C11.9, TRAV34, OR6S1, TRIM77BP, PIGPP3, CDCA4P3, SETP12, AC245015.1, RPL23AP27,
AKR1D1, CYP4F9P, AC010468.3, GNPATP, GS1-590J6.2, RP11-1006G14.5, PA2G4P3, RP11-472G23.3, BCLAF1P1, DNTT, RP11-97I14.1, MTCO1P8, OR51A3P, RP11-287J9.1, DSPP, RP11-286H14.2, AC098592.6, RP11-468N14.12, RP11-149P14.1, RP11-1K3.1, C10orf71, RP4-799P18.5, OR11L1, THPO, ELOCP5
